GO term: phospholipase C-activating angiotensin-activated signaling pathway
Species: Canis lupus familiaris
Database: Gene Ontology annotations
Description: A phospholipase C-activating G protein-coupled receptor signaling pathway initiated by angiotensin binding to its receptor on the surface of a target cell, and ending with the regulation of a downstream cellular process, e.g. transcription.
Identifier: GO:0086097
Synonyms: angiotensin-mediated signaling pathway via activation of phospholipase C; Gq-coupled angiotensin receptor signaling pathway; phospholipase C-activating angiotensin receptor signaling pathway; PLC-activating angiotensin receptor signaling pathway
Parent terms: is a phospholipase C-activating G protein-coupled receptor signaling pathway; is a angiotensin-activated signaling pathway
Aspect: biological process
Evidence codes: IEA electronic annotation

Genes annotated directly (2):
- ACTN2 (actinin alpha 2): involved in, IEA
- AGTR1 (angiotensin II receptor type 1): involved in, IEA
